Gene set: mmu-miR-582-3p
Species: Mus musculus
Database: Enrichr library miRTarBase 2017
Set type: experimentally supported targets of a microRNA
Resource: http://mirtarbase.mbc.nctu.edu.tw/

Genes (10):
Rad51d Dennd5b Tnpo3 Gpi1 Akr1d1 Cd300lf Crebrf Cytip Tspan18 Agps
